microRNA set: thymidylate kinase activity (GO:0004798)
Species: Homo sapiens
Database: miEAA, GO Annotations indirect mature

microRNAs (4):
hsa-miR-183-5p, hsa-miR-192-5p, hsa-miR-34a-5p, hsa-miR-7-5p
